CCDC198 (Homo sapiens): relations recorded in curated interaction databases

CCDC198 interacts with AMPD2 (IntAct/BioGRID) [PMID 26186194, 28514442, 33961781]; ATE1 (BioGRID) [PMID 26186194]; CBY2 (IntAct/BioGRID) [PMID 25416956]; FAM9B (IntAct/BioGRID) [PMID 25416956]; FBXL13 (BioGRID) [PMID 29348145]; FHL2 (IntAct/BioGRID) [PMID 32296183]; FHL3 (IntAct/BioGRID) [PMID 25416956, 32296183]; FKBP6 (IntAct/BioGRID) [PMID 32296183]; GOLGA2 (IntAct/BioGRID) [PMID 25416956, 32296183]; GOPC (IntAct/BioGRID) [PMID 32296183]; HNF1A (BIND) [PMID 14988562]; HOOK2 (IntAct/BioGRID) [PMID 32296183]; HSF2BP (IntAct/BioGRID) [PMID 32296183]; IQGAP3 (IntAct/BioGRID) [PMID 27107012]; KIFC3 (IntAct/BioGRID) [PMID 32296183]; KRT31 (IntAct/BioGRID) [PMID 32296183]; KRT34 (IntAct/BioGRID) [PMID 32296183]; KRT40 (IntAct/BioGRID) [PMID 25416956]; LZTS2 (IntAct/BioGRID) [PMID 25416956]; MDFI (IntAct/BioGRID) [PMID 25416956]; MTUS2 (IntAct/BioGRID) [PMID 25416956, 32296183]; NEK9 (BioGRID) [PMID 36736316]; ONECUT1 (BIND) [PMID 14988562]; PDE4DIP (IntAct/BioGRID) [PMID 25416956, 32296183]; PFDN5 (IntAct/BioGRID) [PMID 32296183].
CCDC198 interacts with PNMA1 (IntAct/BioGRID) [PMID 25416956, 32296183]; POTEKP (IntAct/BioGRID) [PMID 26186194, 28514442, 33961781]; RNF123 (BioGRID) [PMID 29676528]; SIAH1 (IntAct/BioGRID) [PMID 25416956]; SMAD3 (IntAct/BioGRID) [PMID 32296183]; SSX2IP (IntAct/BioGRID) [PMID 25416956]; TEX11 (IntAct/BioGRID) [PMID 25416956, 30886144, 32296183]; TRAF1 (IntAct/BioGRID) [PMID 25416956]; TRAF2 (IntAct/BioGRID) [PMID 25416956, 32296183]; TRIM27 (IntAct/BioGRID) [PMID 25416956].